generation of catalytic spliceosome for second transesterification step
Rattus norvegicus, Gene Ontology annotations

Conformational rearrangement of the spliceosomal complex containing the RNA products from the 1st step of splicing to form the catalytic site for the second step of splicing.

Identifier: GO:0000350
Synonyms: formation of catalytic spliceosome for second transesterification step
Parent terms: is a protein-RNA complex assembly; part of spliceosomal conformational changes to generate catalytic conformation
Aspect: biological process
Evidence codes: IBA biological aspect of ancestor; IEA electronic annotation

Genes annotated directly (2):
- Isy1 (ISY1 spliceosome associated protein): involved in, IEA; IBA
- Prpf18 (pre-mRNA processing factor 18): involved in, IBA
